Organism: Homo sapiens
Source: Harmonizome dataset WikiPathways Pathways 2024
Set type: pathway
Association: protein-pathway associations from curated pathways
Measurement: association by literature curation

Genes (33):
- ADRB1 (adrenoceptor beta 1)
- ADRB2 (adrenoceptor beta 2)
- ANKRD1 (ankyrin repeat domain 1)
- ANKRD2 (ankyrin repeat domain 2)
- ANKRD23 (ankyrin repeat domain 23)
- CAMK2A (calcium/calmodulin dependent protein kinase II alpha)
- CRYAB (crystallin alpha B)
- CSRP3 (cysteine and glycine rich protein 3)
- FHL1 (four and a half LIM domains 1)
- FHL2 (four and a half LIM domains 2)
- GUCD1 (guanylyl cyclase domain containing 1)
- GUCY1B1 (guanylate cyclase 1 soluble subunit beta 1)
- MAP2K1 (mitogen-activated protein kinase kinase 1)
- MAP2K2 (mitogen-activated protein kinase kinase 2)
- MAPK1 (mitogen-activated protein kinase 1)
- MDM2 (MDM2 proto-oncogene)
- MYPN (myopalladin)
- NBR1 (NBR1 autophagy cargo receptor)
- NPR1 (natriuretic peptide receptor 1)
- NUP62 (nucleoporin 62)
- PLCZ1 (phospholipase C zeta 1)
- PRKACA (protein kinase cAMP-activated catalytic subunit alpha)
- PRKACB (protein kinase cAMP-activated catalytic subunit beta)
- PRKACG (protein kinase cAMP-activated catalytic subunit gamma)
- PRKAR1A (protein kinase cAMP-dependent type I regulatory subunit alpha)
- PRKCA (protein kinase C alpha)
- PRKG2 (protein kinase cGMP-dependent 2)
- RAF1 (Raf-1 proto-oncogene, serine/threonine kinase)
- SRF (serum response factor)
- TCAP (titin-cap)
- TRIM55 (tripartite motif containing 55)
- TRIM63 (tripartite motif containing 63)
- TTN (titin)

Gene set: Cardiomyocyte signaling converging on titin
Link: https://www.wikipathways.org/pathways/WP5344.html
